microRNA set: TBCA
Species: Homo sapiens
Database: miEAA, miRTarBase mature

microRNAs (21):
hsa-miR-494-3p, hsa-miR-3156-5p, hsa-miR-5696, hsa-miR-6875-3p, hsa-miR-4733-5p, hsa-miR-335-3p, hsa-miR-579-3p, hsa-miR-155-5p, hsa-miR-1250-3p, hsa-miR-664b-3p, hsa-miR-6787-3p, hsa-miR-4778-3p, hsa-miR-510-3p, hsa-miR-1264, hsa-miR-103a-2-5p, hsa-miR-3691-3p, hsa-miR-186-3p, hsa-miR-384, hsa-miR-186-5p, hsa-miR-3685, hsa-miR-501-5p
